Phenotype: somite 25
Species: Danio rerio
Database: ZFIN single-gene phenotypes, by affected structure or process
Description: Undifferentiated mesodermal component of early tail segment 25 or metamere, derived from paraxial mesoderm; forms the myotome, sclerotome and perhaps dermatome.
Identifier: ZFA:0000980
Parent terms: is a somite
Aspect: zebrafish anatomy

Genes whose perturbation gives this phenotype (1):
- supt6h (SPT6 homolog, histone chaperone and transcription elongation factor): (aplastic) supt6h<sbu2/sbu2> ZDB-PUB-070629-6
